# PMC6814794 F9

Organism: Homo sapiens
Source: Enrichr library PFOCR Pathways 2023
Set type: genes read from a pathway figure of a published paper
Resource: https://pfocr.wikipathways.org/

Genes (16):
- AGL (amylo-alpha-1,6-glucosidase and 4-alpha-glucanotransferase)
- CASP3 (caspase 3)
- FADD (Fas associated via death domain)
- FAS (Fas cell surface death receptor)
- FOS (Fos proto-oncogene, AP-1 transcription factor subunit)
- IK (IK cytokine)
- IL6 (interleukin 6)
- JUN (Jun proto-oncogene, AP-1 transcription factor subunit)
- MLKL (mixed lineage kinase domain like pseudokinase)
- MMP14 (matrix metallopeptidase 14)
- PTGS2 (prostaglandin-endoperoxide synthase 2)
- SELE (selectin E)
- TNF (tumor necrosis factor)
- TRADD (TNFRSF1A associated via death domain)
- TRAF2 (TNF receptor associated factor 2)
- TRAF3 (TNF receptor associated factor 3)

Study: PMC6814794
